GO term: uracil DNA N-glycosylase activity
Species: Sus scrofa
Database: Gene Ontology annotations
Description: Catalysis of the cleavage of the N-C1' glycosidic bond between the damaged DNA base and the deoxyribose sugar, releasing a free base and leaving an apyrimidinic (AP) site. Enzymes with this activity recognize and remove uracil bases in DNA that result from the deamination of cytosine or the misincorporation of dUTP opposite an adenine.
Identifier: GO:0004844
Synonyms: uracil-DNA glycosylase activity
Parent terms: is a deaminated base DNA N-glycosylase activity
Child terms with annotated genes: single-strand selective uracil DNA N-glycosylase activity (1); G/U mismatch-specific uracil-DNA glycosylase activity (1)
Aspect: molecular function
Evidence codes: IBA biological aspect of ancestor; IEA electronic annotation

Genes annotated directly (3):
- SMUG1 (single-strand-selective monofunctional uracil-DNA glycosylase 1): enables, IEA
- UNG (uracil DNA glycosylase): enables, IEA; IBA
- TDG (thymine DNA glycosylase): enables, IBA; IEA
